Gene list: PMC9301135-DataSheet1.xlsx-down Genes After TF pertrubatio-Downregulated Genes After TF Pertrubation
Species: Homo sapiens
Database: Enrichr library Rummagene signatures
Study: PMC9301135
Set type: gene sets mined from supplementary tables of open-access papers
Resource: https://rummagene.com/

Labelled down (210):
CST9L, TMEM258, FPGT-TNNI3K, FAM216B, ZNF836, MRPL19, RAPSN, SACS, GLYR1, CPNE6, SLC27A2, SST, LY6G6D, NKAIN3, KCTD1, XCR1, CENPE, PDE6H, MYH8, RADIL, CLASP2, GRK3, BTBD1, KRT33A, ERICH6,
WNK2, ZNF585B, MYH3, SIX6, RAD1, RNF113A, CGREF1, DMP1, NELFA, ITGAM, SPINK6, NFYC, SLC25A31, TASP1, ADAM23, GON4L, ERCC3, FANCI, KCTD16, YJU2B, LRRC31, MSH3, SURF2, TCEAL7, PAPOLB,
CST9LP1, RBPMS2, TNFSF11, TFEC, YY1AP1, SPATA45, CLMN, AKAP1, CCN2, TNNI3K, GTF2H2C_2, ZNF267, IL17A, SYVN1, CYP2S1, PBX4, TRPV4, FLOT2, CMTM5, KLHL32, HSPB2, CETN3, HTATSF1, DNAAF6, GCGR,
SERPIND1, RASGRP1, DMAC2L, DEFB118, DDN, RSPO3, ZNF605, CDHR1, TRA2A, DAW1, PTPN6, ESX1, FHIP2A, WDR24, TBC1D9B, CARD14, DPEP2, LIG3, ZNF280D, AOC1, GREP1, CACNG1, FAM3B, EFS, METTL25,
BBOX1, GKN1, PCK1, NXPH1, PCDHGB7, OR2J3, OBSCN, DGKD, LTA4H, GGN, CST9, EIF2B5, SH3YL1, FAM110C, DAGLA, PML, ZCCHC17, TBX20, ANGPT1, KRTAP5-2, ZNF841, PBDC1, XPO6, ADH1C, ZNF585A,
PLCZ1, OR2J1, ZC3H8, PPP6R3, COL19A1, MAGOH, ADGRA1, RPL3L, GTF2H2, OR6B1, EPSTI1, LYZ, POU1F1, KRTAP5-10, MCEMP1, MYBPC1, PLEKHO2, DARS1, SMIM22, TOMM70, KLRC1, NOG, PNRC2, CCDC117, PLA2G12A,
SLC27A1, DDX19B, MYCN, ENKUR, BTBD8, CHDH, OR2J2, NKX6-1, TEX35, STEAP2, DYNLT3, CROT, PANX1, SYT16, RCC1L, HIF3A, SH3TC1, DDX43, KRTAP5-7, TPH2, ADAMTS18, CCDC185, GTF2H2C, ADH1A, HARS2,
GLRA1, CAMSAP3, PPM1M, CPA6, MMP10, NKX2-3, BMX, TNFRSF14, COMP, GZMA, OGDHL, GIPC2, GABRR1, CARD9, ADPRH, GABARAPL2, TSC2, KLHDC7A, KLRC4, MGAT3, LRRC18, AVPR1A, GNAI2, ZWILCH, TXNDC15,
CAMP, LHX8, SI, SLC16A14, PEX13, SERPINI1, METAP2, ADH1B, TRIM47, ADGRA2
